Organism: Candida parapsilosis CDC317
Source: Gene Ontology annotations
Aspect: molecular function
Evidence codes: IEA electronic annotation

Genes annotated directly (1):
- RIB4: enables, IEA

GO term: riboflavin synthase activity
Catalysis of the reaction: 2 6,7-dimethyl-8-(1-D-ribityl)lumazine + H+ = 5-amino-6-(D-ribitylamino)uracil + riboflavin.
Identifier: GO:0004746
Synonyms: vitamin B2 synthase activity
Parent terms: is a transferase activity, transferring alkyl or aryl (other than methyl) groups
